GO term: transcription factor TFIIK complex
Species: Macaca mulatta
Database: Gene Ontology annotations
Description: A transcription factor complex that forms part of the holo TFIIH complex. In Saccharomyces/human, TFIIK contains Ccl1p/Cyclin H, Tfb3p/MAT1 and Kin28p/CDK7.
Identifier: GO:0070985
Synonyms: TFIIK complex
Parent terms: is a RNA polymerase II transcription regulator complex; part of transcription factor TFIIH holo complex
Aspect: cellular component
Evidence codes: IBA biological aspect of ancestor; IEA electronic annotation

Genes annotated directly (3):
- CCNH (cyclin H): part of, IEA; IBA
- CDK7 (cyclin dependent kinase 7): part of, IBA; IEA
- MNAT1 (MNAT1 component of CDK activating kinase): part of, IEA
